Organism: Homo sapiens
Source: Enrichr library Rummagene transcription factors
Set type: gene sets mined from supplementary tables of open-access papers
Resource: https://rummagene.com/

Genes (1380):
AAAS, AADAT, ABCA12, ABCB5, ABCC12, ABCC9, ABCD3, ABL2, ABLIM2, ABLIM3, ABRA, ACACA, ACKR5, ACO1, ACOD1, ACTA1, ACTBL2, ACTL6A, ACTN2, ADAMTS20, ADAMTSL1, ADAT2, ADCK2, ADCY8, ADD2,
ADGRF1, ADGRF4, ADGRF5, ADGRL2, ADH5, ADH7, ADORA3, AFAP1L1, AGK, AGL, AGPAT4, AGPS, AGXT2, AHCYL1, AHCYL2, AHSG, AIDA, AIM2, AIPL1, AK9, AKAP13, AKIRIN2, ALDH8A1, ALDH9A1, AMHR2,
AMIGO2, AMTN, ANAPC1, ANAPC4, ANGPT1, ANGPTL2, ANK2, ANKRD34A, ANKRD46, ANKRD60, ANKS1B, ANO4, ANO6, ANTXR2, ANXA1, ANXA5, AOX1, AP1AR, AP1S3, AP3M2, AP5M1, APOBEC2, APOBEC4, ARAP2, ARAP3,
ARFGEF2, ARFGEF3, ARG1, ARHGAP32, ARHGAP6, ARHGEF3, ARID5B, ARL13B, ARL4D, ARMC2, ARPP21, ART3, ARTN, ASAH1, ASB15, ASF1A, ASPH, ASTN1, ASTN2, ATP2B1, ATP5MC3, ATP6V0D2, ATP6V1C1, ATP6V1D, AVPR1B,
AXDND1, AZIN1, B3GALNT2, B3GAT2, B4GALT2, B4GALT3, BACH1, BANK1, BARX2, BATF2, BBS10, BCAR3, BCKDHB, BCL6, BCL7A, BDH2, BDNF, BHLHE22, BICRAL, BLK, BLTP1, BMP2K, BMP5, BMP8A, BMP8B,
BNIPL, BOLA1, BTLA, BZW1, C1QTNF5, C2CD2L, C8orf44-SGK3, CA1, CA13, CA2, CACNA1E, CACNB2, CACYBP, CALD1, CAMK1G, CAP1, CAPN8, CAPN9, CAPRIN2, CAPSL, CARD14, CASD1, CAST, CATSPERB, CBL,
CBX5, CCDC149, CCDC152, CCDC163, CCDC196, CCDC28A, CCDC30, CCDC33, CCDC39, CCDC80, CCDC82, CCER1, CCL19, CCN2, CCN6, CCNB1IP1, CCND3, CCNL1, CCR1, CCR2, CCR5, CCR6, CCR7, CCR9, CD1D,
CD200, CD200R1, CD200R1L, CD207, CD226, CD247, CD2AP, CD300C, CD300E, CD52, CD55, CD5L, CD74, CD86, CDC14A, CDC20, CDC40, CDC42EP3, CDC42EP4, CDC73, CDH17, CDH18, CDIN1, CDON, CDR2,
CEACAM1, CEACAM5, CEACAM6, CEACAM7, CEBPE, CECR2, CELF2, CELF6, CEMIP, CENPL, CENPW, CEP162, CEP85, CER1, CFAP126, CFAP251, CFAP276, CFAP45, CFAP65, CHCHD3, CHI3L1, CHIT1, CHN1, CHN2, CHRNA1,
CHSY3, CIC, CILK1, CITED4, CLCN3, CLDN19, CLEC3B, CLEC5A, CLIC5, CLINT1, CLPS, CLSTN2, CMC1, CMSS1, CMTR1, CNP, CNR2, CNTN4, COBL, COG2, COG8, COL11A1, COL6A5, COL6A6, COL8A1,
COL9A1, COL9A2, COLEC10, COLGALT2, COX16, COX20, COXFA4L2, CPA4, CPLANE1, CPNE3, CR2, CRABP2, CRBN, CRIP3, CRNN, CRTAM, CSPP1, CST9, CST9L, CST9LP1, CSTL1, CTNNA2, CTPS1, CTSK, CTSS,
CXCR5, CYB5R4, CYTH1, DAAM2, DAP, DAPL1, DCAF4, DCAF4L1, DCAF4L2, DCBLD2, DCHS2, DCP2, DCPS, DCTN6, DDHD2, DDX19A, DDX20, DDX6, DEF6, DEFB110, DEFB125, DEFB135, DENND11, DENND1B, DENND2A,
DENND4B, DESI2, DHX58, DHX8, DIRAS2, DISC1, DISP1, DKK4, DLC1, DLG1, DLG2, DLK2, DLX5, DMD, DMP1, DMRTA1, DNAAF11, DNAI7, DNAJA2, DNAJB2, DNAJC5B, DNAJC6, DNPH1, DOCK5, DOP1A,
DPAGT1, DPP10, DPY19L4, DRC8, DRD3, DSE, DSG1, DSG3, DTNA, DUSP10, DUSP23, DUSP4, DYNC1I1, DYRK3, EBAG9, EBF2, ECHDC1, ECT2L, EDARADD, EDEM3, EDN2, EFHC1, EFNA4, EFR3A, EGLN1,
EIF1, EIF2B3, EIF3E, ELF3, ELMO1, ELOVL1, ELOVL4, EMC2, EMC4, EMC7, EMCN, EMP1, ENAH, ENOX1, ENPP2, ENPP3, EOMES, EPB41L2, EPHA3, EPHA6, EPHB6, EPS8L3, ERAP1, ERGIC2, ERMAP,
ERMP1, ERO1B, ESR1, ESR2, ESRRG, ETFBKMT, EVX1, EVX2, EXO5, EXOSC2, EXTL2, F5, FABP12, FABP5, FABP5P3, FAM241A, FANCE, FANCL, FAR2, FBXO28, FBXO32, FBXO43, FBXO5, FCAMR, FCGR2A,
FCRL2, FCRL3, FCRL5, FCRL6, FCRLA, FCRLB, FGD4, FGF1, FGF13, FGF14, FGGY, FIGLA, FIP1L1, FKBP5, FMN1, FMO1, FMO3, FMO4, FMOD, FNDC1, FNDC3A, FOXJ3, FOXN3, FOXO6, FOXP1,
FOXP2, FREM1, FRK, FRMD3, FRMD6, FSTL1, FTO, FXR1, FYN, G0S2, G6PC2, GAB2, GAB4, GABRR2, GADL1, GALNT2, GAS2, GAS7, GATM, GCG, GCLC, GCM1, GCSAM, GDAP1, GEM,
GFRAL, GFUS, GGH, GHR, GIMAP4, GIMAP5, GIMAP7, GIMAP8, GJA1, GJA10, GJD3, GLB1L, GLIPR1, GLIPR1L1, GLIS3, GLO1, GLRX, GLUL, GMPS, GNAL, GNG4, GOLGA7, GOLGB1, GOLT1A, GOPC,
GORAB, GPA33, GPATCH2, GPATCH4, GPR142, GPR149, GPR176, GPR37L1, GPR52, GPR84, GRAMD1B, GRB10, GRIK4, GRK1, GRM4, GSG1, GSTA1, GSTA2, GSTA3, GSTA5, GTF3C6, GUCA1A, GUCA1ANB-GUCA1A, GUCA2A, GUCA2B,
HAO1, HAPLN2, HAX1, HCRTR2, HDDC2, HEATR1, HECW2, HEPACAM, HEYL, HHAT, HINT3, HIRIP3, HIVEP2, HIVEP3, HJV, HMGCLL1, HNRNPU, HOMEZ, HOXA2, HOXA3, HOXA4, HOXB8, HOXB9, HOXC4, HOXD12,
HOXD13, HOXD3, HOXD9, HPCAL4, HPDL, HRNR, HS6ST3, HSD11B1, HSD17B6, HSD3B1, HSD3B2, HSPBAP1, HYAL2, HYI, IBTK, ICE1, IFIH1, IFT43, IGF2R, IGSF10, IGSF9, IKBKB, IKZF1, IKZF3, IL10,
IL12A, IL19, IL20, IL34, IL7, IL9, ILRUN, INHBE, INTS8, IPCEF1, IPO13, IPO8, IQCH, IRF2BP2, ISG20L2, ISLR2, ITGB7, ITLN1, ITLN2, IVL, IYD, JAK2, KANK1, KATNBL1, KAZN,
KCNA10, KCNA2, KCNAB1, KCNE1, KCNE4, KCNH1, KCNIP4, KCNJ15, KCNJ16, KCNJ8, KCNJ9, KCNMB3, KCNQ3, KCNQ4, KCTD1, KCTD12, KDM4A, KIAA0319L, KIAA0408, KIAA1217, KICS2, KIF13B, KIF5C, KIFAP3, KLF14,
KLHDC10, KLHL20, KLHL31, KLHL32, KLHL33, KLHL38, KLHL5, KMO, KRR1, KRT12, KRT13, KRT19, KRT222, KRT23, KRT26, KRT27, KRT28, KRT33A, KRT36, KRT72, KRT74, KRT79, KRT9, KTI12, LAMA3,
LAMB3, LAMC3, LARP7, LAX1, LCE1B, LCE1C, LCE1E, LCE3A, LCE3B, LCE3C, LCE3D, LCE3E, LCE6A, LDAF1, LDLRAD4, LECT2, LEKR1, LELP1, LEMD2, LGR6, LHX9, LINGO1, LIX1L, LNPEP, LPP,
LRRC14, LRRC4C, LRRC69, LRRTM1, LSG1, LTA4H, LTBP1, LY96, LYRM7, LYSMD4, LYZL1, LYZL2, MAD2L1, MAK16, MAML3, MANF, MAP10, MAP2, MAP3K7, MAP3K7CL, MAP3K9, MAP4K2, MAP7, MAPK13, MAPKAPK2,
MAPKAPK3, MARCHF4, MARCHF6, MASP1, MAST4, MAT2A, MCC, MCM3, MCMDC2, MCTP1, MCTP2, MDGA2, ME3, MECOM, MED28, MED6, MED8, MEF2D, MEIS2, MEP1A, MEPE, METTL13, METTL9, MFAP3L, MFRP,
MFSD2A, MGAM, MGAT5, MIA3, MICAL3, MITF, MIX23, MKS1, MLIP, MMADHC, MND1, MNDA, MOCS1, MPDZ, MPL, MRAP2, MRPL24, MRPL44, MRPL47, MRPS14, MRPS28, MRPS30, MRPS33, MRTFA, MS4A13,
MS4A2, MS4A8, MTARC2, MTHFD1, MTMR2, MTR, MTUS1, MUTYH, MVP, MXD1, MYCBP, MYCL, MYCLP1, MYL7, MYLK, MYLK2, MYOG, NAA30, NAP1L1, NAT1, NAT2, NAV2, NCF2, NCOA7, NDST1,
NDST3, NDUFA5, NDUFAF4, NDUFAF6, NDUFB6, NDUFS2, NEK1, NELL2, NFASC, NFE2, NFIB, NFYC, NGDN, NHEJ1, NHLH2, NHSL1, NKAIN2, NKX2-6, NLRP1, NME8, NMNAT3, NOL4, NOL6, NPBWR1, NPC1,
NPC1L1, NPDC1, NPL, NR1I3, NR3C1, NR6A1, NRCAM, NREP, NRF1, NRG1, NT5C1A, NTNG1, NTPCR, NUDCD3, NUDT6, NUGGC, NUP107, NUP133, NUS1, NVL, OC90, OLFM3, OPCML, OPRM1, OPTC,
OSBP2, OSBPL6, OXR1, PABPC4, PACSIN2, PAN2, PAPSS2, PAQR3, PAQR8, PARVB, PATE3, PBXIP1, PCDH1, PCDH9, PCDHA1, PCDHA10, PCDHA11, PCDHA3, PCDHA6, PCDHA7, PCDHA8, PCDHA9, PCDHB1, PCDHB10, PCDHB11,
PCDHB12, PCDHB14, PCDHB15, PCDHB2, PCDHB3, PCDHB4, PCDHB7, PCDHB9, PCDHGA11, PCDHGA2, PCDHGA3, PCDHGA4, PCDHGA5, PCDHGA7, PCDHGA9, PCDHGB1, PCDHGB4, PCDHGB6, PCDHGB7, PCDHGB8P, PCLAF, PDE1A, PDE3A, PDE4B, PDE4D,
PDE4DIP, PDE7A, PDF, PDGFC, PDGFRA, PDGFRL, PDIA6, PDK2, PDRG1, PDZRN3, PEAR1, PENK, PEX5L, PGK2, PGLYRP3, PGM3, PHC3, PHLDA1, PHLDB2, PI15, PI4KB, PIK3CA, PINX1, PIP4P1, PITHD1,
PITPNB, PKHD1, PKIB, PLAT, PLCB4, PLCH1, PLEKHA2, PLEKHA5, PLEKHA6, PLEKHF2, PLK2, PLPP3, PMEPA1, PNLDC1, PNOC, PNPLA1, POGK, POGZ, POLQ, POLR1A, POLR1F, POLR2K, PON3, POSTN, POU1F1,
POU2F1, POU2F2, PPARD, PPFIA2, PPFIA4, PPIB, PPIE, PPOX, PPP1R14C, PPP1R3E, PPP2R2C, PPP2R3A, PPP2R5A, PPP2R5E, PPP3CC, PPT1, PRDM1, PRDM13, PRDM5, PRDM8, PREP, PRICKLE1, PRICKLE4, PRKACB, PROK1,
PROK2, PROS1, PRR5, PRR9, PRSS23, PRSS37, PRUNE1, PSD3, PSG1, PSG3, PSG4, PSG6, PSG7, PSG8, PSG9, PSMA5, PSMB4, PSME3, PTH2R, PTK2B, PTPN5, PTPRB, PTPRE, PTPRF, PTPRN,
PTPRR, PTX3, PUM3, PUS3, PYGO2, PYHIN1, QPCT, QRFP, QRFPR, R3HDM2, RAB13, RAB37, RAB3GAP2, RAB3IP, RAB9B, RABGAP1L, RALGPS1, RANBP6, RAPGEF4, RARB, RASAL2, RASGRF1, RASGRP1, RASGRP3, RASSF8,
RBBP5, RBIS, RBM43, RCAN1, RCAN2, RCAN3, RCC1, RCC2, RCL1, RCOR3, RD3, REG3G, REN, REP15, RERE, RFC4, RGL1, RGMA, RGS13, RGS16, RGS20, RGS3, RGS8, RGSL1, RHAG,
RHOJ, RIGI, RIIAD1, RIMOC1, RIMS1, RIMS3, RLF, RMDN1, RNASE10, RNASE11, RNASE9, RNASEL, RND3, RNF122, RNF217, RNF220, RNF224, RNF43, RNGTT, RNPEP, ROBO4, RORC, RP1L1, RPL10A, RPL22L1,
RPL27, RPLP1, RPS12, RPS27, RPS6KA2, RPTN, RPUSD4, RRP15, RSAD1, RSPH4A, RSPO1, RSPO3, RSRC1, RUNX1T1, RUNX2, RUSC2, RXRA, RXRG, S100A11, S100A2, S100A5, SAAL1, SACM1L, SACS, SAMD13,
SAMD3, SAMM50, SAXO1, SAXO6, SCAI, SCHIP1, SCMH1, SCN2B, SCN3B, SCOC, SCP2, SCRT1, SDAD1, SDK1, SEC22B, SEC62, SEMA5B, SENP7, SEPTIN9, SETBP1, SETMAR, SF3B5, SFT2D1, SGK3, SGPP1,
SH2D6, SH3GL2, SHARPIN, SHC3, SHF, SHTN1, SIDT1, SIM1, SIPA1L2, SKAP2, SLA, SLAMF7, SLAMF9, SLC14A2, SLC15A2, SLC22A15, SLC22A16, SLC22A2, SLC24A2, SLC25A36, SLC26A7, SLC26A8, SLC27A3, SLC2A12, SLC35A3,
SLC35B4, SLC35E3, SLC41A1, SLC46A3, SLC4A10, SLC6A17, SLC6A9, SLC71A1, SLC7A8, SLC8A1, SLC8A3, SLC9A2, SLC9A4, SLCO1C1, SLFNL1, SLMAP, SMAD3, SMAP2, SMCO3, SMG6, SMIM18, SMIM35, SMLR1, SMUG1, SNAI2,
SNAPIN, SNRK, SNX10, SNX7, SOD3, SORBS2, SORBS3, SORT1, SOX5, SPAG1, SPAG17, SPARCL1, SPATA13, SPATA9, SPDL1, SPECC1L, SPG11, SPINK14, SPINK6, SPINT3, SPINT4, SPP1, SPRR2A, SPRR2B, SPRR2D,
SPRR2E, SPRR2F, SPRR2G, SPRR3, SPRY4, SPTBN1, SPTY2D1, SPZ1, SRA1, SRGAP1, SRP9, SRSF12, SSH2, SSR3, SST, ST6GALNAC4, ST6GALNAC5, STARD13, STIL, STMN2, STON1, STON1-GTF2A1L, STPG2, STRA6, STX7,
SUB1, SUCO, SULF2, SULT1C2, SULT1C3, SULT1C4, SUPT3H, SV2A, SVBP, SWT1, SYBU, SYK, SYT16, SYT2, TAAR1, TAAR2, TAAR5, TAAR6, TAAR8, TAAR9, TAB2, TACC1, TADA1, TAF11, TAF12,
TAF13, TAS2R3, TAS2R38, TAS2R40, TAS2R41, TAX1BP1, TBC1D1, TBC1D14, TBC1D23, TBC1D31, TBCC, TBPL1, TBX15, TC2N, TCEA1, TCF4, TCHHL1, TCIM, TDRKH, TEAD3, TECTA, TEDDM1, TENT4A, TESPA1, TEX15,
TEX35, TFAP2E, TFB1M, TFDP2, TFG, TG, TGFB2, TGFB3, TGIF1, THBS1, THEMIS, THSD4, TIGIT, TIMELESS, TJAP1, TLCD5, TLR5, TMCC1, TMCC2, TMCO2, TMCO6, TMEM139, TMEM144, TMEM14A, TMEM196,
TMEM200A, TMEM218, TMEM225, TMEM242, TMEM260, TMEM45A, TMEM63A, TMEM71, TMEM81, TMEM87B, TMOD4, TMPRSS3, TMPRSS4, TNFRSF11B, TNFRSF21, TNFSF11, TNIP3, TNN, TNP1, TOMM40L, TOR2A, TOR3A, TP63, TPBG, TPD52,
TPD52L1, TPM3, TRAF3IP3, TRAF5, TRAK1, TRAM1L1, TRAM2, TRAPPC3L, TREH, TREM1, TREML1, TRIB1, TRIB2, TRIM2, TRIM69, TRIQK, TRIT1, TRMT11, TRPC3, TRPM3, TSC22D1, TSEN15, TSG101, TSNAX, TSPAN8,
TSPEAR, TSPYL4, TSTD1, TTBK1, TTC14, TTC23, TTC27, TTC29, TTC39C, TTF2, TTI2, TUFT1, TULP1, TUSC2, TXNIP, UACA, UBASH3A, UBASH3B, UBE2V2, UBE3D, UBE4A, UFC1, UFM1, UGT2A2, UGT3A1,
UGT3A2, UNC5CL, UNC93A, UPK1B, UPP2, UQCC2, URAD, UROD, USF1, USH2A, USP13, USP21, USP24, USP49, UTP25, UTRN, VGLL4, VPS45, VRK2, VTA1, WDR38, WWC1, WWP1, WWP2, XXYLT1,
YAE1, YBX1, YTHDF3, ZBTB10, ZBTB20, ZBTB39, ZBTB40, ZBTB41, ZC3HC1, ZDHHC14, ZDHHC21, ZFP69, ZKSCAN7, ZMAT3, ZMPSTE24, ZMYND12, ZNF202, ZNF260, ZNF318, ZNF35, ZNF385B, ZNF585A, ZNF585B, ZNF654, ZNF691,
ZNF76, ZNF852, ZNRF3, ZPBP, ZUP1

Gene list: PMC8104016-hcg-12-e002353-s006.xlsx-mTHP-1-LPS Prom-Prom Prom-GWAS-RefSeq Name IRF6
Study: PMC8104016
